Organism: Sus scrofa
Source: Gene Ontology annotations
Aspect: molecular function
Evidence codes: IEA electronic annotation

Genes annotated directly: enables, IEA (9):
SLC12A1 SLC12A2 SLC12A3 SLC12A4 SLC12A5 SLC12A6 SLC12A7 SLC12A8 SLC12A9

Further genes annotated to more specific terms (11):
- SLC18A1 (solute carrier family 18 member A1)
- SLC18A2 (solute carrier family 18 member A2)
- SLC6A1 (solute carrier family 6 member 1)
- SLC6A11 (solute carrier family 6 member 11)
- SLC6A12 (solute carrier family 6 member 12)
- SLC6A13 (solute carrier family 6 member 13)
- SLC6A2 (solute carrier family 6 member 2)
- SLC6A3 (solute carrier family 6 member 3)
- SLC6A4 (solute carrier family 6 member 4)
- SLC6A6 (solute carrier family 6 member 6)
- SLC6A8 (solute carrier family 6 member 8)

GO term: chloride:monoatomic cation symporter activity
Enables the transfer of a solute or solutes from one side of a membrane to the other according to the reaction: cation(out) + Cl-(out) = cation(in) + Cl-(in).
Identifier: GO:0015377
Parent terms: is a chloride transmembrane transporter activity; is a monoatomic anion:monoatomic cation symporter activity
Child terms with annotated genes: sodium:chloride symporter activity (14); potassium:chloride symporter activity (9)
